Gene set: POLR2G
Species: Homo sapiens
Database: Harmonizome dataset Pathway Commons Protein-Protein Interactions
Description: polymerase (RNA) II (DNA directed) polypeptide G. This gene encodes the seventh largest subunit of RNA polymerase II, the polymerase responsible for synthesizing messenger RNA in eukaryotes. The protein functions in transcription initiation, and is also thought to help stabilize transcribing polyermase molecules during elongation. [provided by RefSeq, Jan 2009] (NCBI Entrez Gene Database, 5436)
Link: http://www.ncbi.nlm.nih.gov/gene/5436
Set type: interacting protein
Association: protein-protein associations from low-throughput or high-throughput protein-protein interaction data
Measurement: association by data aggregation

Genes (332):
CCNT2, EEF1A1, MED16, U2SURP, POLR2F, PARK7, WDR20, SET, ZNF639, MRPL15, IPO4, GCN1, GTF2H4, ERCC5, KRR1, MED8, FARS2, GNPAT, DDX20, EAF2, CRTAP, SMC4, MYL6, PIN1, AHCYL1,
PPM1G, RNF2, SAFB, TAF10, TBC1D4, ERCC6, POLR2B, GPHN, TCOF1, RNH1, GPATCH4, CCNC, EXOC4, CDK9, DMWD, AHCTF1, BCR, NOLC1, P3H1, HNRNPM, SCRIB, GTF2H1, PSME3IP1, WWOX, CWC15,
SUPT6H, TBL2, TARDBP, WRN, DDX54, PCNA, CETN2, NUP93, MED13L, CCNH, TP53, ANAPC5, CCNT1, RUVBL1, PRKRA, AFF1, MRPL23, TRMT11, NELFE, CSNK2A1, CDK7, GFM1, SLC5A3, FBL, LMNA,
CDK1, PPIB, GTF2H2, POLR2J, ERCC3, DDB1, BAG2, EPB41L3, UBB, IGKV4-1, PTBP1, CCT3, SHQ1, EWSR1, MRPL53, DDX52, PDCD2L, ZNF282, USP1, NHP2, GPN3, TAF4, MICU1, MED31, MYL12B,
EIF3A, POLR2K, MRPS16, EIF4A1, ELL2, RTCA, TCEA1, NPM1, NOTCH2NLA, FNDC4, RAD51AP1, ARHGEF10, USP45, MED19, RAD51, ERCC4, TAF2, RNPS1, PEX5, PHLPP2, MED18, TTN, TAF6, DCD, SLX1B,
KPNA2, ATG7, MED1, ZFR, UBC, C11orf58, DKC1, CORO1C, GTF2F2, NAF1, MED4, ATF7IP, ZBTB2, NRDC, MED24, FARSB, VHL, TAF4B, TMOD3, POLR2E, ACIN1, MED22, EAF1, TAF1, RSL1D1,
RBM39, FTO, GTF2H3, MED20, MRPS31, NUP188, DIMT1, EIF3H, LRRC1, GPN1, MYH10, CCT4, RBMX, MED12, WDR70, MED30, ERCC8, KANSL3, DICER1, MYCBP2, CMSS1, FLNA, AIFM1, SDE2, SART1,
INTS6, TRMT112, ZNF281, DDX50, SF3A2, ERCC1, TTLL12, ANKRD17, USP12, MYOD1, NOP10, MED15, GFM2, MRPS11, MED25, RAD54L2, PABIR2, AHCYL2, USP44, PIK3CG, MED28, NTRK2, CUL4B, AFF4, PNN,
SLX4, POLR2C, BOP1, MRPL40, MYBBP1A, CDC23, NOP53, AASDHPPT, MED23, NOC4L, PRPF19, CDK8, MED14, MEPCE, AKAP11, P4HB, CHEK1, PRP4K, CCAR1, HAUS7, ELL, PARP1, WDR48, SRSF3, RRBP1,
PPP1R9A, MED9, XAB2, MED11, ANAPC2, TMPO, POLR2A, ZCCHC10, KPNA4, CNN3, NOL8, TMLHE, DNAJA1, POLR2I, INTS3, CTNND1, MRPL9, AP3M1, PPP1R9B, MED7, TNNC1, MED10, DNM2, MRPL41, MRPL44,
SRBD1, WDR5, SNRPD1, PRPF31, MRPL58, RANGAP1, DNAJC9, TAF7, MED13, MED26, PHLPP1, YLPM1, HDAC6, NONO, UBE2O, LUC7L3, MED21, POLR2D, POLR2L, MNAT1, PPP2R2C, MED6, UBA5, CHD9, TAF5,
TARBP1, DEPDC7, RPAP2, CSNK2B, PLS3, TAF15, METTL3, PPIG, DDX24, NUMA1, SARS2, CTTN, ALKBH2, MCM3AP, KDM4A, RNF138, SMN2, UBR5, DDX3X, ZBTB9, MED29, CSNK2A2, BRCA1, HOXC9, UBTF,
PSME3, DDX39B, MSH6, DNALI1, PPP2R2D, POLR2H, RECQL5, MED17, ZBTB33, MED27, HSPD1, TK1, LARP7, CDK19, INTS5, ANAPC1, HOXB9, IWS1, NOP58, HSPA9, STK11, MYH9, NOP56, GYS1, RALY,
DDX31, DDX21, MRPS21, WHR1, ERCC2, HSPA1L, HCFC1
